Organism: Homo sapiens
Source: KEA3, mentha library
Content: binding partners from mentha

Interacting proteins (22):
- ZNF835 (zinc finger protein 835)
- IKZF4 (IKAROS family zinc finger 4)
- CRK (CRK proto-oncogene, adaptor protein)
- ZNF587 (zinc finger protein 587)
- RBAK (RB associated KRAB zinc finger)
- GRB10 (growth factor receptor bound protein 10)
- ERBB3 (erb-b2 receptor tyrosine kinase 3)
- NCK2 (NCK adaptor protein 2)
- GRB2 (growth factor receptor bound protein 2)
- PRDM14 (PR/SET domain 14)
- IKZF1 (IKAROS family zinc finger 1)
- MET (MET proto-oncogene, receptor tyrosine kinase)
- KIT (KIT proto-oncogene, receptor tyrosine kinase)
- PIK3R1 (phosphoinositide-3-kinase regulatory subunit 1)
- DOK2 (docking protein 2)
- ZNF792 (zinc finger protein 792)
- ERBB2 (erb-b2 receptor tyrosine kinase 2)
- EFHC2 (EF-hand domain containing 2)
- SOCS6 (suppressor of cytokine signaling 6)
- JRK (Jrk helix-turn-helix protein)
- CLNK (cytokine dependent hematopoietic cell linker)
- CBY2 (chibby family member 2)

Kinase: TXK (TXK tyrosine kinase)
